Cell type: Renin-producing cells, Kidney
Species: Mus musculus
Database: singleCellBase
Papers: Molecular detection of maturation stages in the developing kidney
Tissue: Kidney

Markers, PMID 33197428 (1):
- Ren1 (renin 1 structural)
